# RPL7A

Organism: Homo sapiens
Source: Harmonizome dataset Hub Proteins Protein-Protein Interactions
Set type: hub protein
Association: protein-hub protein associations from aggregated protein-protein interaction data
Measurement: association by data aggregation

ribosomal protein L7a. Cytoplasmic ribosomes, organelles that catalyze protein synthesis, consist of a small 40S subunit and a large 60S subunit. Together these subunits are composed of 4 RNA species and approximately 80 structurally distinct proteins. This gene encodes a ribosomal protein that is a component of the 60S subunit. The protein belongs to the L7AE family of ribosomal proteins. It can interact with a subclass of nuclear hormone receptors, including thyroid hormone receptor, and inhibit their ability to transactivate by preventing their binding to their DNA response elements. This gene is included in the surfeit gene cluster, a group of very tightly linked genes that do not share sequence similarity. It is co-transcribed with the U24, U36a, U36b, and U36c small nucleolar RNA genes, which are located in its second, fifth, fourth, and sixth introns, respectively. This gene rearranges with the trk proto-oncogene to form the chimeric oncogene trk-2h, which encodes an oncoprotein consisting of the N terminus of ribosomal protein L7a fused to the receptor tyrosine kinase domain of trk. As is typical for genes encoding ribosomal proteins, there are multiple processed pseudogenes of this gene dispersed through the genome. [provided by RefSeq, Jul 2008] (NCBI Entrez Gene Database, 6130)

Genes (108):
ABCC8, ACTB, AGO1, AGO2, ALYREF, ARRB1, ARRB2, ATG9A, CCDC47, CCL1, CD40LG, CDC14A, CLPB, CNOT3, DDX17, DDX21, DDX23, DDX3Y, DDX5, DDX50, DHX9, EBNA1BP2, ESR1, ESR2, FBXW7,
FNBP4, GABARAP, GABARAPL1, GABARAPL2, GCM2, GCOM1, GLI2, GPT2, GTPBP4, H1-1, H1-3, H2BC10, ICE2, ILF2, IPO5, ITPR1, KDELR1, LSM6, MAP3K14, MBD5, MCHR1, MKNK2, MORF4, MSH3, NABP1,
NEDD8, NFKB2, NOP56, NSMCE3, NUCLEOLIN, ORC2, OXA1L, PDCD11, PITX2, POLR2M, PPAN, PPIP5K1, PRPF40A, PRTN3, PUF60, PUS1, PWP2, RAD21, RASSF8, RBM25, RBM39, RBMXL1, RFC2, RPF1, RPH3AL,
RPL13A, RPL15, RPL17P39, RPL18A, RPL21, RPL23A, RRS1, SACM1L, SGO1, SKIC3, SLAMF1, SLC2A4, SPSB1, SRFBP1, SRRM2, STAU1, SYS1, TAF1, TAF13, TAF6, TEX10, TOP1, TOP2A, TOP2B, TRAPPC2,
TRAPPC3, U2AF1, U2AF2, USP6, USP7, VTA1, WDR12, YWHAB

Link: http://www.ncbi.nlm.nih.gov/gene/6130
